Organism: Gallus gallus
Source: Gene Ontology annotations
Aspect: molecular function
Evidence codes: IBA biological aspect of ancestor; IEA electronic annotation

Genes annotated directly (1):
- COLEC12 (collectin subfamily member 12): enables, IBA

Genes annotated directly: enables, IBA; IEA (4):
CD36, SCARB1, SCARF1, STAB2

Genes annotated directly: enables, IEA (5):
- PCSK9 (proprotein convertase subtilisin/kexin type 9)
- PLTP (phospholipid transfer protein)
- SORL1 (sortilin related receptor 1)
- STAB1 (stabilin 1)
- THBS1 (thrombospondin 1)

GO term: low-density lipoprotein particle binding
Binding to a low-density lipoprotein particle, a lipoprotein particle that is rich in cholesterol esters and low in triglycerides, is typically composed of APOB100 and APOE, and has a density of 1.02-1.06 g/ml and a diameter of between 20-25 nm.
Identifier: GO:0030169
Synonyms: LDL binding
Parent terms: is a lipoprotein particle binding
